microRNA set: female sex determination (GO:0030237)
Species: Homo sapiens
Database: miEAA, GO Annotations indirect mature

microRNAs (37):
- hsa-miR-548an
- hsa-miR-30a-3p
- hsa-miR-4469
- hsa-miR-30d-3p
- hsa-miR-6769b-3p
- hsa-miR-124-3p
- hsa-miR-670-3p
- hsa-miR-2276-5p
- hsa-miR-129-5p
- hsa-miR-7110-3p
- hsa-miR-4723-3p
- hsa-miR-1238-3p
- hsa-miR-6872-5p
- hsa-miR-3124-3p
- hsa-miR-6867-5p
- hsa-miR-24-3p
- hsa-miR-30e-3p
- hsa-miR-3615
- hsa-miR-4328
- hsa-miR-642a-5p
- hsa-miR-6749-3p
- hsa-miR-6792-3p
- hsa-miR-574-5p
- hsa-miR-6873-3p
- hsa-miR-6892-3p
- hsa-miR-6814-3p
- hsa-miR-16-5p
- hsa-miR-129-2-3p
- hsa-miR-29c-3p
- hsa-miR-6817-3p
- hsa-miR-518a-5p
- hsa-miR-3183
- hsa-miR-527
- hsa-miR-4691-5p
- hsa-miR-4455
- hsa-miR-129-1-3p
- hsa-miR-29c-5p
